Organism: Homo sapiens
Source: DisGeNET, all sources
Class: Mental or Behavioral Dysfunction

Score 0.3 or more (6):
- C9 (complement C9)
- CES1 (carboxylesterase 1)
- PENK (proenkephalin)
- TTC9 (tetratricopeptide repeat domain 9)
- NAV3 (neuron navigator 3)
- BMPER (BMP binding endothelial regulator)

Score below 0.1, mostly text-mined (6):
- CD68 (CD68 molecule)
- DRD1 (dopamine receptor D1)
- MDH2 (malate dehydrogenase 2)
- OPRM1 (opioid receptor mu 1)
- PDYN (prodynorphin)
- CD163 (CD163 molecule)

Disease: Opiate Abuse
UMLS: C4551628
